# calcium ion sequestering activity

Organism: Danio rerio
Source: Gene Ontology annotations
Aspect: molecular function
Evidence codes: IBA biological aspect of ancestor

Binding to a calcium ion to prevent it from interacting with other partners or to inhibit its localization to the area of the cell or complex where it is active.

Genes annotated directly (2):
- casq1a (calsequestrin 1a): enables, IBA
- casq1b (calsequestrin 1b): enables, IBA

Identifier: GO:0140314
Parent terms: is a metal ion sequestering activity
